# 16143142-Table3

Organism: Homo sapiens
Source: Harmonizome dataset GeneSigDB Published Gene Signatures
Set type: PubMedID
Association: gene-PubMedID associations by PubMedID of publication reporting gene signature
Measurement: association by data aggregation

Genes (95):
ADGRG1, ADGRG6, ANP32E, ARFGEF2, ARSL, ASCL2, ATP9A, ATRX, BCL10, BCL11A, C1QTNF3, CASP2, CDC42, CELSR3, COPS3, CYP2B6, DPEP1, DUSP4, EIF5A, EPB41L1, FABP6, FAM3A, FARP1, FCGR1A, FCGR3B,
FGFBP1, FGFR4, FOXA1, GABBR1, GABRE, GALC, GAS2L1, GATAD1, GDPD5, GGH, GJB1, GLS, GNG4, GPX2, GTF2A2, GUCY2C, GZMA, HMGCS2, HNRNPL, ID1, IHH, IL1R2, INPP1, JUN, KCNK1,
KIF3B, KLF7, LAPTM4B, LGR5, MICB, MMP12, MPP1, MT1JP, MYO10, NOX1, PLAGL2, PLAUR, PLCB1, PRKAB1, PRKCI, PTP4A3, PURA, QPCT, QPRT, RRBP1, SATB1, SEMA5A, SLC5A1, SPINK1, SPP1,
ST6GAL1, STK38L, STX16, TCF7, TCFL5, TM9SF4, TNFSF9, TRIB2, TSPAN1, TSPAN6, TYMS, UBR5, UPP1, VIL1, VSIG4, WDR43, WFS1, ZFP36L2, ZKSCAN1, ZMYND8

Study: PMID:16143142
Link: http://genesigdb.org/genesigdb/signaturedetail.jsp?signatureId=16143142-Table3
